# Mesomelia

Organism: Homo sapiens
Source: Enrichr library DisGeNET
Set type: genes associated with a disease
Resource: https://www.disgenet.org

Genes (14):
ACAN, DVL1, DVL3, FGFR3, GPC6, IFT80, LBR, NXN, PTH1R, RMRP, ROR2, SHOX, TBX15, WNT5A
